GO term: activin receptor binding
Species: Macaca mulatta
Database: Gene Ontology annotations
Description: Binding to an activin receptor.
Identifier: GO:0070697
Parent terms: is a transmembrane receptor protein serine/threonine kinase binding
Child terms with annotated genes: type I activin receptor binding (3); type II activin receptor binding (2)
Aspect: molecular function
Evidence codes: IBA biological aspect of ancestor; IEA electronic annotation

Genes annotated directly (5):
- CFC1 (cryptic, EGF-CFC family member 1): enables, IBA
- CRIPTO (cripto, EGF-CFC family member): enables, IBA
- FKBP1A (FKBP prolyl isomerase 1A): enables, IEA
- SMAD7 (SMAD family member 7): enables, IEA
- SMURF1 (SMAD specific E3 ubiquitin protein ligase 1): enables, IEA

Further genes annotated to more specific terms (4):
NODAL INHBA SMAD6 MAGI2
